# CtBP core complex

Organism: Homo sapiens
Source: Harmonizome dataset CORUM Protein Complexes
Set type: protein complex
Association: protein-protein complex associations from curated complexes
Measurement: association by literature curation

Genes (9):
- EHMT2 (euchromatic histone lysine methyltransferase 2)
- ZEB1 (zinc finger E-box binding homeobox 1)
- HDAC1 (histone deacetylase 1)
- EHMT1 (euchromatic histone lysine methyltransferase 1)
- CTBP1 (C-terminal binding protein 1)
- KDM1A (lysine demethylase 1A)
- RCOR1 (REST corepressor 1)
- HDAC2 (histone deacetylase 2)
- CTBP2 (C-terminal binding protein 2)

Link: http://mips.helmholtz-muenchen.de/genre/proj/corum/complexdetails.html?id=643
